Compound: PD132248
Species: Homo sapiens
Database: Probes & Drugs

Targets (15):
- ALDH1A1 (aldehyde dehydrogenase 1 family member A1): biochemical pActivity 4.75
- BLM (BLM RecQ like helicase): biochemical pActivity 5.05
- CASP1 (caspase 1): biochemical pActivity 4.9
- CASP7 (caspase 7): biochemical pActivity 4.9
- CYP3A4 (cytochrome P450 family 3 subfamily A member 4): biochemical pActivity 4.5
- FBXO3 (F-box protein 3): biochemical pActivity 4.9
- FFP: biochemical pActivity 4.25
- HPGD (15-hydroxyprostaglandin dehydrogenase): biochemical pActivity 4.5
- HSD17B10 (hydroxysteroid 17-beta dehydrogenase 10): biochemical pActivity 4.8
- KDM4E (lysine demethylase 4E): biochemical pActivity 4.6
- LEF: biochemical pActivity 4.5
- MAPT (microtubule associated protein tau): biochemical pActivity 4.5
- RECQL (RecQ like helicase): biochemical pActivity 5.6
- TDP1 (tyrosyl-DNA phosphodiesterase 1): biochemical pActivity 6.0
- THRB (thyroid hormone receptor beta): biochemical pActivity 4.4
